Organism: Homo sapiens
Source: Enrichr library GTEx Tissues V8 2023
Set type: genes expressed above or below average in a tissue or tissue sample
Resource: https://gtexportal.org/home/

Up-regulated or higher (100):
UPK3B, FAM167B, C7, ANXA8, C3, PLTP, CPXM1, RARRES1, ANO2, ALOX15, CRLS1, HBEGF, FLRT3, WFDC8, ANGPTL2, F8, MEDAG, ADAMTS9, WNT11, BDKRB1, RBP7, FOLR2, LEPROTL1, GFPT2, GPR4,
CCRL2, HLX, VWF, ST6GALNAC3, LXN, PTPRQ, USP17L13, FABP4, NOTCH4, PLIN2, ADGRD1, PDGFB, IGF2, UPK1B, CD209, SDE2, HAS1, PROCR, GNAT3, GAS1, VIPR2, MSLN, AREG, RSPO1, SPAAR,
CD36, ADGRL4, BNC1, ROBO3, SOX17, ANGPT2, NOCT, IL1R1, ITLN1, LYVE1, CLDN15, SLC28A3, CLIC2, TSHZ2, MYCT1, PDPN, KDR, ROBO4, GNG11, TIE1, SERPINE3, ZNF366, SPRY1, AADACL4, KRT18,
ALDH1A2, PCSK5, ABLIM3, MUC16, WT1, EPCIP, BCHE, ALDH1A3, TNFRSF4, LRRN4, DCUN1D3, NRP1, SLC39A8, TM4SF1, SGK1, FGF10, ARHGEF15, BTNL9, PRG4, ADAMTS3, OLFML1, FAM110C, TM4SF18, DAPK1, CDON

Gene list: Adipose - Visceral (Omentum) Male 70-79
